# frizzled binding (GO:0005109)

Organism: Caenorhabditis elegans
Source: WormEnrichr library GO Molecular Function AutoRIF
Set type: genes linked to the term through PubMed papers that mention both

Genes (39):
- apr-1 (Adenomatous polyposis coli protein;Adenomatous polyposis coli protein-related protein 1)
- axl-1 (Axin-like protein 1)
- cam-1 (Tyrosine-protein kinase receptor cam-1)
- cdh-3 (Cadherin-3)
- ced-10 (Ras-related protein ced-10)
- ced-2 (Cell death abnormality protein 2;SH3 domain-containing protein)
- ceh-22 (Homeobox domain-containing protein;Homeobox protein ceh-22)
- cfz-2 (Frizzled-2)
- chw-1 (CHp/Wrch Rho-like protein homolog)
- cwn-1 (Protein Wnt-1)
- cwn-2 (Protein Wnt-2)
- dsh-1 (DiSHevelled related)
- dsh-2 (DiSHevelled related)
- egl-20 (Protein Wnt)
- egl-43 (Zinc finger protein egl-43)
- F46C5.9 (WD_REPEATS_REGION domain-containing protein)
- fos-1 (Transcription factor fos-1)
- gon-14 (HAT C-terminal dimerization domain-containing protein)
- gsk-3 (Glycogen synthase kinase-3)
- him-4 (EGF-like domain-containing protein;Ig-like domain-containing protein)
- let-60 (Ras protein let-60)
- lin-17 (Frizzled-4)
- lin-18 (Inactive tyrosine-protein kinase RYK)
- lin-44 (Abnormal cell lineage protein 44)
- lit-1 (Serine/threonine kinase NLK)
- mig-10 (Abnormal cell migration protein 10)
- mig-2 (Ras-related C3 botulinum toxin substrate 1;Signal recognition particle protein)
- mom-2 (Protein mom-2)
- mom-5 (Protein mom-5)
- pop-1 (Protein pop-1)
- rsef-1 (Ras and EF-hand domain-containing protein homolog)
- tcl-2 (T-cell defective protein 2)
- unc-5 (Netrin receptor unc-5)
- unc-53 (Adapter protein unc-53;Calponin-homology (CH) domain-containing protein)
- unc-6 (Netrin unc-6)
- unc-73 (CRAL-TRIO domain-containing protein;DH domain-containing protein;Rho guanine nucleotide exchange factor 26;Triple functional domain protein)
- vang-1 (Vang-like protein)
- wrm-1 (Armadillo repeat-containing protein wrm-1)
- zmp-1 (Matrix metalloproteinase-A)
